Gene list: metallopeptidase activity
Species: Homo sapiens
Database: Harmonizome dataset GO Molecular Function Annotations 2015
Description: Catalysis of the hydrolysis of peptide bonds by a mechanism in which water acts as a nucleophile, one or two metal ions hold the water molecule in place, and charged amino acid side chains are ligands for the metal ions. (Gene Ontology, GO_0008237)
Link: http://amigo.geneontology.org/amigo/term/GO:0008237
Set type: molecular function

Genes (182):
ACE, ACE2, ACY1, ADAM10, ADAM11, ADAM12, ADAM15, ADAM17, ADAM18, ADAM19, ADAM2, ADAM20, ADAM21, ADAM22, ADAM23, ADAM28, ADAM29, ADAM30, ADAM32, ADAM33, ADAM7, ADAM8, ADAM9, ADAMDEC1, ADAMTS1,
ADAMTS10, ADAMTS12, ADAMTS13, ADAMTS14, ADAMTS15, ADAMTS16, ADAMTS17, ADAMTS18, ADAMTS19, ADAMTS2, ADAMTS20, ADAMTS3, ADAMTS4, ADAMTS5, ADAMTS6, ADAMTS7, ADAMTS8, ADAMTS9, ADAMTSL1, ADAMTSL2, ADAMTSL3, ADAMTSL4, ADAMTSL5, AEBP1, AFG3L2,
AGBL1, AGBL2, AGBL3, AGBL4, AGBL5, AGTPBP1, AMZ1, AMZ2, ANPEP, AOPEP, ASTL, ATP23, BMP1, BRCC3, CHMP1A, CLCA1, CLCA2, CLCA4, CLTRN, CNDP1, CNDP2, COPS5, CPA1, CPA2, CPA3,
CPA4, CPA5, CPA6, CPB1, CPB2, CPD, CPE, CPM, CPN1, CPO, CPQ, CPXM1, CPXM2, CPZ, DNPEP, DPEP1, DPEP2, DPEP3, DPP3, ECE1, ECE2, ECEL1, ENPEP, ERAP1, ERAP2,
ERMP1, FAP, FOLH1, FOLH1B, IDE, KEL, LAP3, LMLN, LNPEP, LTA4H, LVRN, MBTPS2, MEP1A, MEP1B, METAP1, METAP1D, METAP2, MIPEP, MME, MMEL1, MMP1, MMP10, MMP11, MMP12, MMP13,
MMP14, MMP15, MMP16, MMP17, MMP19, MMP2, MMP20, MMP21, MMP23B, MMP24, MMP25, MMP26, MMP27, MMP28, MMP3, MMP7, MMP8, MMP9, MYSM1, NAALAD2, NAALADL1, NLN, NPEPL1, NPEPPS, NRDC,
NUDT16, OMA1, PAPLN, PAPPA, PAPPA2, PEPD, PHEX, PITRM1, PMPCA, PMPCB, PSMD14, RCE1, RNPEP, RNPEPL1, SPG7, STAMBP, STAMBPL1, TAF2, THOP1, THSD4, TLL1, TLL2, TRABD2A, TRABD2B, TRHDE,
UQCRC2, XPNPEP1, XPNPEP2, XPNPEP3, YBEY, YME1L1, ZMPSTE24
